Organism: Homo sapiens
Source: DISEASES (Jensen lab), knowledge channel; confidence from 1 to 5

Genes annotated directly (3):
- PIGO (phosphatidylinositol glycan anchor biosynthesis class O): confidence 5, MedlinePlus
- PIGV (phosphatidylinositol glycan anchor biosynthesis class V): confidence 5, MedlinePlus
- PGAP2 (post-GPI attachment to proteins 2): confidence 5, MedlinePlus

Term: autosomal recessive intellectual developmental disorder
A intellectual disability characterized by an autosomal recessive inheritance pattern.
Identifier: DOID:0060308
Synonyms: autosomal recessive mental retardation; autosomal recessive non-syndromic intellectual disability; autosomal recessive non-syndromic mental retardation
Parent terms: is a autosomal recessive disease; is a intellectual disability
Child terms with annotated genes: hyperphosphatasia with impaired intellectual development syndrome (3)
